Angioedemas, Hereditary
Homo sapiens, DisGeNET, all sources

UMLS: C0019243
Class: Disease or Syndrome

Score 0.3 or more (3):
F12, SERPING1, KNG1

Score 0.1 to 0.3 (3):
- PLG (plasminogen)
- GRK6 (G protein-coupled receptor kinase 6)
- KLKB1 (kallikrein B1)

Score below 0.1, mostly text-mined (48):
SERPINA4 SPINK6 ANGPT1 ACE BDKRB2 C1S C2 CRP CSHL1 RBPJ SERPINF1 SERPINF2 POMC INA SMPX A2M AAVS1 ABO ADM AHSG ALB C4B F3 NR3C1 HSP90AA1
IL17A MBL2 NHS SERPINB2 PLAT REN TRIM21 RO60 SSB TFPI TGFB3 TGM2 TNF VCAM1 ABCB6 CPQ MASP2 SMUG1 MBL3P IL23A ARLN LINC01194 TLX1NB
